GO term: chemoattraction of serotonergic neuron axon
Species: Mus musculus
Database: Gene Ontology annotations
Description: The process in which a serotonergic neuron growth cone is directed to a specific target site in response to an attractive chemical signal.
Identifier: GO:0036517
Synonyms: chemoattraction of 5-HT axon; chemoattraction of serotonergic axon
Parent terms: is a chemoattraction of axon; part of serotonergic neuron axon guidance
Aspect: biological process
Evidence codes: IDA direct assay

Genes annotated directly (1):
- Wnt5a (WNT family member 5A): involved in, IDA PMID:21106844
